# platelet-derived growth factor receptor-ligand complex

Organism: Sus scrofa
Source: Gene Ontology annotations
Aspect: cellular component
Evidence codes: IEA electronic annotation

A tetrameric protein complex consisting of two platelet-derived growth factor (PDGF) receptor subunits and two PDGF ligand subunits. Binding of the PDGF ligand dimer to the PDGF receptor in the plasma membrane induces receptor dimerization and activation. PDGFs are involved in a wide variety of signaling processes and are found in all vertebrates. At least two different receptor chains (A and B) and four types of ligand chains (A, B, C, and D) are known forming a wide variety of combinations of receptor-ligand complexes.

Genes annotated directly (1):
- PDGFRA (platelet derived growth factor receptor alpha): part of, IEA

Identifier: GO:1990270
Synonyms: PDGF receptor-ligand complex
Parent terms: is a plasma membrane protein complex
